Organism: Drosophila melanogaster
Source: Alliance of Genome Resources disease annotations
Evidence codes: IEA electronic annotation

Associated genes (1):
- per (period): implicated via orthology, IEA based on PER3 (Hsa)

Disease: advanced sleep phase syndrome 3
An advanced sleep phase syndrome that has material basis in heterozygous mutation in the PER3 gene on chromosome 1p36.23.
Identifier: DOID:0110013
Synonyms: familial advanced sleep phase syndrome 3; FASPS3; PER3-RELATED CONDITION
Parent terms: is a advanced sleep phase syndrome; is a genetic disease
